# r8 basal plate

Organism: Mus musculus (genes given as human orthologs)
Source: Harmonizome dataset Allen Brain Atlas Adult Mouse Brain Tissue Gene Expression Profiles
Set type: tissue
Association: gene-tissue associations by differential expression of gene across tissues
Measurement: gene expression by in situ hybridization

High expression (443):
ZP2 OR2T6 RTKN PTCHD1 CCDC34 ATP6V0B CHP1 AURKB TWNK GPHA2 MRPL30 GTF3A RPF1 PMEL CCT7 C8orf74 SYCP3 PARVB KIF1A DPYSL4 CRH KCNG1 PTPMT1 TMEM169 SCN9A
GP9 SNRPN ABTB2 GBE1 ENGASE POU2F3 WNT2B POU4F1 MRPL33 POU4F3 NIPA1 RCL1 SULT4A1 PNRC1 GALNT12 FRS3 TBKBP1 GPR82 PTPRT TPI1 CASP8AP2 UBE3C AXIN1 OR2C1 GJD2
FDPS TMEM150C NACA FMN1 CCNDBP1 ANO2 OR13A1 RIMS4 SGSM3 IL12RB1 NRCAM DDX11 CLTC COPS9 ACSL1 PPIA ZNF408 LAMP1 BLTP3A SLC35B4 ATP5PB ITGAE TMC1 PSPN ATP6AP2
LILRB4 CBX8 DHX37 CLU FRMD4B TENT5D ST8SIA4 RAB11FIP5 PLSCR5 ATP6AP1 C2CD4A AKAP6 MAP3K20 MLLT11 CLN8 MSGN1 ZC2HC1C DYNC1LI2 MC3R SNURF SEZ6L2 EXOG TMED5 MAP4K5 LRP11
KRTCAP2 GCNT3 IHO1 JKAMP DNAH11 PRPF18 UBR4 BTD JUNB DNAJB7 MSMO1 KCNJ8 PRKAB1 IRGM FJX1 PSMA7 KLHL15 DPT SPRYD3 SACK1E MS4A6A CD5 FBXO44 TIGD4 TRAK1
REEP1 ALG2 GBA1 L3HYPDH PAM16 FBXW8 SETBP1 POLR2B PARP16 CD164 KRTAP15-1 SLC25A5 HSPD1 TAF1D UBE2N S100A10 H3C8 PURG SNAP91 RGS19 PLEKHS1 VPS37A DENND5A PLXNA3 CLYBL
TNNT2 SLC6A15 RASSF2 CLTA GRIN3B THTPA FAM170B PLA1A POLR3A LIPM RANBP1 TIMM22 SLC6A14 SNCG SLC35F6 ASB9 ANAPC2 FBXO17 SAXO1 DMRTA1 MCM9 DNAI7 KRT31 NTF4 ABHD10
FAM170A PTK7 MFSD6 TRAPPC4 CSNK1G2 TUT4 FIG4 KXD1 HILPDA ANKRD46 CARMIL2 TCFL5 MOK IRAK1BP1 FADS3 GPHB5 NUDT22 WDR70 SETD7 GPRIN2 ZNF559-ZNF177 GPR183 SPDL1 ABCD4 ZNF618
AIF1 ANKRD35 HEATR5A COL24A1 SPRR1A EMD ADAM19 PKDREJ INSIG1 BAZ2B C12orf43 CPSF2 DOK4 FSD1 SLA BPIFA3 NOD2 NDUFAF1 C16orf78 NFE2L2 CDKN2B WDR72 RRAGC SIGLEC9 TUFM
PRSS35 EDEM1 SFN APLNR KANSL2 OAZ2 OLIG3 FOLR2 ZNF362 FOXR1 USO1 MYL12B PCSK4 ADAMTS10 METTL26 CXCL3 COPS6 KLF7 GABRG1 UTS2B SFRP2 RAP2C PTDSS1 KCNA7 TMF1
MT-ND3 SLC10A5 TMUB2 PAQR8 CCDC61 PIP4P1 GP2 SNX22 HOXD10 NPVF ASB11 EIF3D RUNX1 COQ5 HMX1 TAT CCR6 SLC16A6 NCOA4 USP5 VCP ATP6V1A VPS35L PSMC6 PHKB
AMPH NEFL LDLR ETV3 TAS2R38 PIK3C3 LHX5 BIVM PGM1 OCIAD1 NDUFAF2 ZNF358 VEPH1 TSC22D1 NODAL EIF3F LRRC10B SLC25A11 MAP6 SCARB1 VSNL1 PRODH2 AWAT1 STAC DNAJA1
LRRC72 THADA IFNGR1 PALB2 TOP2A PTPN18 CNIH1 PATL2 WNT4 TIPRL F7 DCDC1 DHRS7 IKBKB ELOC PGAM1 FGF13 ABCC2 GABRA6 XPNPEP2 PLK3 MLXIPL KCP SEMA4F CENPK
C3orf38 CFAP298 CEP164 GTF3C5 HAX1 BCAS2 NOX1 GREB1L CDC42BPB PLAAT3 TRAF5 MYB TTC9 CADPS PDK3 MAPK12 ATP6V1E1 AVL9 ANGPTL6 TMEM60 LDHD NRG3 ARHGAP28 FAM209B RNF222
CNDP1 DCAF8 RBM38 SURF1 CRLF2 SELENOV SMOC2 NFKBIE GPX7 ANGPTL1 GTF3C6 PPP2R3C COPS5 MAGEB18 METTL24 METTL14 SMIM14 HLX MRPS18A GIMAP8 WNT8B TOPBP1 JAK3 COPS3 ENO1
DNAL1 HECTD2 DDR1 RAN ATXN7L3 CHURC1 LMO2 PHB2 GEMIN5 WNT10B SGF29 WDFY4 CD80 YPEL5 TMC4 ATP5F1A RNF151 MOCS2 BDKRB2 RBM4B SUCLA2 ING1 WDR31 ERAS GPR45
GGCT CRABP2 SLC38A1 ADGRE1 SERPINF1 RPS27A DCTD BEX3 ANKRD33 ADCYAP1R1 MYC STARD4 ZNF462 PSENEN EIF2S2 GGT6 MAPRE1 SHE VRTN ESS2 CDCA4 BIN3 BMPR2 APLP1 OVCA2
CUL5 RNF115 GMFB KCNJ12 UBE4B SMIM12 UBASH3A KGD4 KRT35 C1orf74 LSM14B F11 ALX1 PLCXD2 ELF4 BRD8 TMCO5A AGPAT4

Low expression (602):
WNT3A, TAF6L, PAWR, PIGL, LCN2, PTPN21, SLC10A2, ABHD13, MYOG, EIF4EBP1, SPINK1, GALNT5, IFITM5, CCAR2, C10orf53, GPR3, CEMIP, ARSI, WNT2, HSD17B4, IL38, NME6, P2RX1, GLRX2, TJP2,
ELK4, CHRDL1, TBC1D10A, PTK2, RSF1, GJC1, AGBL3, SOX18, RGS13, UGT2A1, BANP, ITGAM, SIX6, TRIL, TEX9, RNF141, CHRNA9, CCIN, NAA35, TRIM40, MEGF10, POGK, IFRD2, FAM133B, ELP6,
SERPINB4, SLCO1A2, AMOTL2, MAD2L2, BCAR3, OXNAD1, ASRGL1, THBS4, TECRL, METTL25B, KIF16B, BMP8A, FIGLA, LYSMD4, SVEP1, TBC1D8, IFFO2, EEF1D, TRIT1, OR14J1, RAC2, CLNK, RNASE13, CYBA, POFUT3,
SESN2, ART1, INTS14, POLE, UNC13B, FBLN2, CTSC, POLA2, MUC6, UGT1A1, BTN2A2, HMG20A, FBXO4, CHP2, CNTROB, EMSY, GMNC, LAPTM5, SIKE1, FADD, SMOX, SLC26A1, VGLL2, ZBTB34, KLF4,
NCF2, IL10, SERPINF2, DOCK5, RNF135, WIPI1, SNX18, AP4E1, MAP10, PTPN6, SPRR3, VSIG2, MTMR4, OPN1LW, DDX41, HSF5, SIGLEC1, PSMC3IP, IP6K3, GPR50, DGAT2, MYF6, NUP214, EEPD1, CDPF1,
CCND2, NGF, ATF7IP, IL25, GLI3, SDHAF3, FAM32A, WDR45B, NEMP2, CAPG, ITPRID1, PLEC, KIRREL3, PCED1B, PLAT, FAM47A, AGBL5, SDHC, PCK1, NIBAN2, PRRT4, ORAI3, WNT5B, SEMA3F, REG4,
RAB8B, PNOC, MICOS13, SMYD5, CD38, FGF7, DTX4, ETV2, TLX1, KDM3A, CLEC7A, XRCC2, TENT4B, BTLA, RPP25L, FXR2, SELPLG, HSH2D, PER2, DERL1, CHRND, C1QA, TMPRSS15, C1QTNF4, ETV4,
VOPP1, FOXM1, SLMAP, KCNK16, PLEKHH2, PRKCQ, CNIH4, PRSS58, MACROH2A1, LPP, WHR1, DHRS7B, TEX13A, SYT5, ENPP1, MYT1L, PGLS, RHOU, CYSLTR2, MYNN, OOEP, HNRNPLL, CTC1, WWTR1, NUSAP1,
KCNK18, CARD11, BST1, KLHL42, PIGS, ANTXR2, OR2AG1, MMP28, SERTM1, TEX56P, CCDC166, U2AF2, GAL3ST3, SIX2, GAPT, C5AR2, ACOT2, MYBPC3, MXD4, MMP25, GIPC1, ERRFI1, MAN1A2, MAFF, OAF,
PCED1A, RICTOR, NID1, OSBPL2, ODAPH, ITGB8, CPOX, PTPRZ1, MPRIP, MMP12, MARCHF9, SSTR1, GNAT2, RP1L1, DCLRE1A, WNT5A, CDX1, A3GALT2, KIAA1191, RRS1, IL12A, SLC46A3, ACOT1, ZSCAN5B, MYCL,
IL18R1, PTPRH, ACTRT2, UBL4B, BCL9, DUSP23, CIRBP, NCKAP5, RUNX2, FAM107A, BCAP29, SLC39A11, ARHGEF7, DCAKD, ZNF428, TES, DNAH12, TRPV4, AEBP2, DUSP29, PPIF, FBH1, CDK5R2, USP37, ALX4,
BCL7A, STXBP4, CLK4, SEC22A, MAPK7, BLK, SLC11A1, CES3, ARK2N, MFNG, USP4, TNNC1, FPR2, ARL5C, EFCAB6, FAM81A, PPP1R16B, TAFA3, TAF3, MED17, LTBP4, KDELR1, CYREN, ILDR1, MATR3,
SLC16A11, PSMD14, LRRTM1, NR4A3, SLC60A1, SCP2, CHRNA1, ZNF334, ALK, DCTN5, LSM11, PRDM1, CBFA2T3, HVCN1, PHC1, FGF3, TFEB, SLC12A1, ACOT12, C1orf162, AGXT, CCN1, KCNK4, SOCS4, HNRNPU,
TCP11X2, TSNAXIP1, DEPDC1, TEX38, TRPM8, TUBGCP2, TRANK1, FRMD8, CDH19, GDPD3, MVP, RITA1, STX3, PTGER4, FZD3, TMOD4, QRFPR, EXOSC10, YBEY, PPARA, AP1S3, C1QC, KLHL30, PABIR1, PIK3R2,
TAB2, FGFBP1, ARL13B, CHRNG, SLC17A9, VN1R4, RRH, RPL37, ZNF569, GGA1, FAM161B, CA5A, ENG, ZNF426, CACFD1, FAM20A, CDC40, PRKG1, STIL, CERS3, CBFA2T2, PAX3, H2BC17, TVP23B, UQCC4,
TMEM222, CDK2, ETS2, FLOT1, NONO, C1orf185, BICDL2, TLL1, AMZ2, UTP11, GRIA2, CMKLR1, MRI1, PUS10, KCNIP3, PDZRN4, CTRB2, PGPEP1, MCL1, RASSF10, OLFML3, SNX24, KATNAL1, SLC46A2, EMILIN1,
GABRA1, PARP8, C11orf65, SLC2A2, ST8SIA2, ROM1, PDLIM1, GRTP1, ATAT1, SCLY, SLC27A1, S1PR3, KCTD11, DGKH, RNF133, BGN, TBC1D20, ELF1, FGF17, PPA2, RCN3, PITPNM2, BPTF, BBS9, COL18A1,
ACOT4, GPR119, USH2A, FBXL7, ANGEL1, IL12RB2, SOBP, NR0B1, CCL24, ZNF605, ADRA2B, CD6, CD68, NEU3, KCNJ9, MPV17L2, NFKBIZ, ZSWIM3, RNASEL, TAF1A, SPAG5, SLC13A2, FLCN, CCNB3, ANGPTL7,
NUDT16L1, ANKRD27, RTBDN, SPG21, NFE2, PCDHB4, PRPF6, MAT2A, PCDHB5, SVBP, PON3, DCLRE1C, LIPT1, EXOC3L4, CD44, SYT6, ARHGAP1, AIRIM, ZDHHC1, DNAI4, MTARC1, RNASEK, CTDSP2, PCDHGB6, ARHGEF5,
CTSA, ZNF335, SLC12A9, SCIN, LITAF, GPRC5C, ZBTB22, TMEM150A, AMHR2, FMOD, SNX2, ALG8, CD300A, SYT14, TMEM86A, HNRNPH3, HENMT1, PROCR, ZNF471, GAPVD1, GXYLT1, DHX16, MCCC2, VPS9D1, NWD1,
RFX4, ALDH3A2, IQCE, LRRC61, ZWILCH, TIA1, VTN, NMD3, DYNLRB2, CTPS2, TSKU, PAOX, EHHADH, ITGB7, MINDY4, LAMP2, CFAP410, EFNA2, SCN5A, MTCL1, DCHS1, EN2, AIDA, ZSWIM4, LCN8,
KCNMB4, CD47, PDZD11, ESAM, CD3D, NTN1, SAMD14, PCDHGA8, MOV10, ICOS, FBXO21, ZC3H12A, AOAH, CLPB, SLC25A23, HS2ST1, GRIK2, MST1, SPMIP5, GPBP1, MAP3K1, CAVIN3, TNFSF13, MIF4GD, DIS3L2,
HSD17B6, ZFAND6, CYP21A2, BANF2, GIT2, ZNF445, HCFC2, PGM5, BMPR1A, SRD5A2, MMRN1, ARFGAP3, ARID4A, PROKR1, TMEM132A, HAUS5, CDC42SE1, IQGAP3, TMEM167B, EIF2AK2, EPHX2, GPR151, NOTO, NADK2, PIWIL2,
SH3RF2, TSPAN15, MRPS16, AZI2, EPB41L2, NAAA, CHD3, PFKP, SQOR, SLC9A2, NUP210L, RNASE12, EIF3C, ELL, PLOD2, VPS37D, MANSC4, CENPB, C11orf68, F2RL1, AFAP1L1, XCR1, B3GAT1, POLR1D, SBF1,
SIRAL2, CDK1
